Organism: Mus musculus
Source: Enrichr library MGI Mammalian Phenotype Level 4 2024
Set type: genes associated with a phenotype
Resource: http://www.informatics.jax.org/

Genes (22):
Anks6, Auts2, Brd2, Col4a2, Coro1c, Dchs1, Fat4, H13, Hsd17b7, MORC2, Nkx2-5, Npat, Nsd2, Osr1, Pitx2, Polb, Psph, Sh3pxd2a, Smarcd3, Ssr2, Trappc9, Trim45

Set: Abnormal Interatrial Septum Morphology MP:0000282
